TBPL1 (TATA-box binding protein like 1)
Homo sapiens, ChIP-Atlas target genes

Method: ChIP-seq peaks within 1 kb of the transcription start site, averaged over public experiments; at most 1,000 genes are listed

Genes ranked by mean peak score (1000):
TOR1AIP1, MRPL39, MRPL40, HIRA, SAR1B, TATDN3, NSL1, NUP214, BMS1, TOP3B, NR1H3, ACP2, COPS4, TMEM242, EIF2D, DDX1, LZTR1, MBTPS2, MAF1, DPY19L4, ZC3H6, MTF2, POLR2J3, NDUFAF1, RPL15,
NKIRAS1, TMEM69, BRWD1, NOTCH2NLA, RBM34, PEX3, ADAT2, ZER1, TRIP4, MRPL21, IGHMBP2, NUP54, AGK, SNRNP70, STX18, GTF3C5, TMEM222, RTL10, GNB1L, TRUB2, NDUFS7, COQ4, AP3S2, RPS8, ZSCAN12,
PLEKHM3, COMMD1, CCT4, TNPO3, UBE3B, TOR2A, LRRC37A3, BCLAF1, MNAT1, PNRC2, ZNF621, CIZ1, RBBP5, KANSL2, GOLGA3, VDAC2, NUF2, RPS3A, MRPL58, UFD1, CDC45, ZBTB45, GTF2H2C_2, GTF2H2, CCNL1,
CYREN, CPPED1, UBE2L3, DRC8, PBLD, HNRNPH3, METTL9, NOTCH2NLC, ZNF391, TMEM41A, NDUFS3, KBTBD4, STX16, C17orf75, WDR74, NRDC, LATS1, OPLAH, RITA1, DDX54, ACBD6, ZNF574, SUGCT, MPLKIP, THAP7,
MED15, PRAME, PPIL2, SLC35A3, IPO13, ADPRS, GTF3C6, SPDYC, MARCHF7, TSLIG3B, RNF6, ATAD2, SLC35E2A, NGRN, CCNI, TAF7, PAIP1, KDM1A, SEC24C, TRNT1, RPL11, INTS5, TAF15, TMEM18, CLTC,
RPS7, GTF3C3, AURKAIP1, NSFL1C, ATP5PO, WTAP, SOD2, THADA, MITD1, ZNF397, TSEN15, SUPT7L, SLC4A1AP, STMP1, TEFM, RPS27L, ST7L, RBM12, ITGB3BP, EFCAB7, CPNE1, CAPZA1, PRPF38B, ZRANB2, ZNF76,
ZNF74, IBA57, CSDE1, COMT, SLC35E2B, RPL5, TMEM267, RRP15, NRF1, KMT2A, SELENOH, MKLN1, RPL31, RAF1, NFYC, MPDU1, LOC100996842, RPL27A, C21orf91, DMTF1, VPS52, RPS18, NFU1, GTF2H2C, YJU2,
CALM2, AKR1A1, PSMD5, PPP6R1, INTS12, GSTCD, SNRPB, SNAP29, PI4KA, GDI2, TBCE, LRFN4, VPS25, ZNF335, SIRT4, GTF2H4, RAD54L2, MAPK1, GNPAT, FSAF1, TMEM138, CYB561A3, RPL24, ARID1A, LAS1L,
THOC1, SLX9, BRF2, RBL1, YARS1, SRSF3, S100PBP, EIF1AD, BANF1, YWHAE, MTRFR, ATP5MC2, OGT, LRP6, KLHL20, ZNF770, UBC, ZWILCH, RPL4, MTIF2, LSM2, ZNF408, MKRN3, ARHGAP1, PHIP,
DNAJB4, BRK1, PSMG3, ATAD3A, COA6, SPATC1L, ANKRD36C, DSTYK, DYNC2I2, ATP5F1E, HNRNPH1, RBM14-RBM4, RBM14, CHCHD10, MRPL16, CCNC, MSH5, DNAJB12, CFAP410, REXO4, AP1G1, MRPS15, DUS3L, USP30, SUPV3L1,
MTCH1, EIF4A2, TPK1, RUSF1, TRA2B, TMEM191B, PEAK1, NELFA, HMG20A, SSBP1, LUC7L3, SEC13, NOL11, TTC4, CLIC4, PAFAH2, TRDMT1, RPS26, MTRES1, TRA2A, PSMF1, KIF15, KIAA1143, ZNF425, ZNF398,
NUP133, CTNNB1, GP1BB, CCDC59, KLHL27, ZNF564, LEMD2, KIF5B, DGCR8, GEMIN7, STT3B, RETSAT, DGCR2, MEMO1, TMEM167B, STYXL1, NACA, MKRN2, LSM10, UBIAD1, PAXBP1, COPS7B, EIF3A, TSC1, GFI1B,
SCAND1, POR, NUP205, VPS72, TRMT2A, RANBP1, KMT5B, FNTA, ANKRD13D, ZNF460, PRPSAP1, CBLL1, SPPL2A, MAPK1IP1L, BAG6, ASAH1, MRTO4, EMC1, RAD50, LAMTOR5, DCP1A, ZNF207, TRAPPC10, NBN, MYL12B,
RIMOC1, ZMPSTE24, SFT2D3, MDM4, FUS, EZH2, XTBD1, TMA16, TCF3, NUP42, KANSL3, MRPL20, BTBD1, PPM1G, FRA10AC1, ABHD16A, TBC1D19, CAP1, TIGD6, NME1-NME2, NME1, MAN2C1, LOC389831, HMGXB3, FAM133B,
CUL7, CIAO3, RFXANK, CCDC8, BORCS8, ASH1L, PCIF1, MED23, PKD2L2, EIF3M, TCAIM, VPS9D1, RPS15, MTOR, SLC25A21, MEAF6, PEDS1-UBE2V1, PEDS1, EEF1AKMT4-ECE2, EEF1AKMT4, DNPH1, ALG3, STAM2, ZNF595, C12orf57,
G3BP2, ADNP, PIGW, NDUFB2, MYO19, DDX6, SRSF7, PCBD2, H4C8, GOLPH3, GBA1, FBXO4, SRRT, SMG5, RPL35, RPL14, HNRNPM, COQ8A, ATXN2L, ARPC5L, USP42, TMEM128, SDCBP, RPL26L1, CACYBP,
NCOA5, GRPEL2, SEC62, RPL8, MATR3, SDF2L1, NAGK, SLC33A2, GHITM, GABPB2, C19orf48P, BROX, AIDA, CENPN, C22orf39, C1orf53, DYNLT2, RHEB, PRDX1, ORC5, NUP107, KATNBL1, ERMARD, EIF3E, CCDC97,
ZDHHC4, TANGO2, POMZP3, IST1, DDX59, WIZ, WASHC2C, UGGT1, TSPAN4, SRSF1, SEC22B, RPS10-NUDT3, RPS10, RPL13A, POLR2L, NAA60, LUC7L2, IFNAR1, FMC1-LUC7L2, FMC1, CSNK1G3, VARS1, STXBP3, SKI, CDK12,
ZFAND3, TOE1, SNRPD3, RPL13, MUTYH, GUCD1, DR1, DESI2, CCT8, C5orf24, SF3A3, MED18, E2F6, ATP23, ANTKMT, ZNF627, ZNF326, USE1, RTEL1, DRG2, UTP3, SLC39A7, RXRB, H2AX, GTF2IRD2,
DDX39B, CBFB, ARL6IP1, SGF29, SAYSD1, LEKR1, RPS14, RNPS1, RCC1, NUP160, ETFA, ZNF558, ZNF440, WARS2, TBL3, RINT1, KDM5C, INTS8, FOXJ3, CEP20, TOMM20, RPS13, NMNAT1, MICU2, LZIC,
IMMT, HLCS, GAGE2C, GAGE2B, GAGE2A, AGPS, TIGD5, TBL2, GLO1, EEF1D, CYTH2, USP17L5, USP17L30, USP17L29, USP17L28, USP17L27, USP17L26, USP17L25, USP17L24, UFC1, TXNDC15, MAPKAPK5, HSPA9, DTX2, ARL8B,
SNAP47, PFDN5, JMJD4, GABPB1, C15orf40, ZDHHC6, VTI1A, TOMM22, THUMPD2, SPHK2, SOX6, RPL18, CTPS2, C11orf58, ALDH16A1, AJUBA, ZC3HC1, TOR1A, SREK1, PSRC1, ZNF84, VRK2, TRMO, TRAPPC6B, SLC33A1,
NUP85, SS18, RRN3, RPL39, RCOR3, IL10RA, GCN1, GART, DELE1, ZNF497, SCAND3, SNRNP48, MPPE1, DENR, ZSCAN31, ZNF576, ZNF322, ZMYND12, UQCRFS1, PPCS, PDAP1, LRCH4, KMT2E, KLHL12, IRGQ,
H4C3, GOSR2, FBXO24, EIF2B3, DHX9, CHEK1, CCDC30, BUD31, USP48, SUCO, SLC24A1, PGP, INTS14, FAM3C, FAM149B1, FAM120B, EXOC2, ECD, ZNF143, XRRA1, SPCS2, RPS28, PPP4R3A, PHACTR4, NDUFA7,
HEBP2, ZSCAN9, ZNF830, USP28, SUPT3H, PDE4A, NDUFS6, MBOAT2, DHDDS, CCT6B, CCT5, ATPSCKMT, MCOLN1, LRRC47, HNRNPR, SLC30A6, PSMG2, PSMA1, CEP76, XYLB, USF1, UQCC1, SPG11, MTBP, MRPS7,
MRPL13, GGA3, ELOB, CRKL, ADPGK, POLR3B, KIFBP, KCTD9, GPX4, FANCD2, DIP2A, DDX50, DDAH2, CDCA2, CD55, ACBD3, ZNF24, SPTLC1, SF3B5, SCRIB, SCAF8, RBM12B, MOB3A, LTV1, IZUMO4,
HMGCL, ADCK1, ZDHHC7, TSN, RPL37, PHKA2, MUC1, ELAVL1, DUT, CCNDBP1, UFL1, TRMT61B, FASTKD4, SRD5A3, SQSTM1, SNRPE, NDUFV3, NDUFB3, MRPS23, HNRNPAB, HYCC2, CUL9, CLNS1A, ZNF629, WDR11,
RBM18, NOL7, MRRF, LAMP1, FLVCR1, EID1, CYP51A1, ZNF791, ZNF721, ZNF490, SSU72, RPRD2, PIGG, NXF1, MRPL15, ZNF596, VPS37A, RIC8B, IPO11, CNOT7, CCDC124, UQCC6, ARL6IP4, AQR, TRIM27,
SRRM2, SBDS, PPA2, PFDN2, NIT1, NDUFV2, IPO7, GFPT1, GALK2, FAM227B, DTWD1, COPS2, CLCN7, AP3B1, ACOT7, TCF25, SLC15A4, PUM1, PDCD2, KRR1, GARS1, CKLF-CMTM1, CKLF, WASL, UBE2D3,
THOC3, SFPQ, SERPINB9, RSL1D1, RNF220, POLE3, ERCC6L2, DUS1L, DDX19B, COX8A, C9orf43, AARS1, ZBTB40, RPL36, RPL35A, RGL2, NCBP3, MTR, MRPS5, DRC9, DNAH14, CHMP1B, YIPF6, WHAMM, VPS37B,
TIMM17A, STK40, SLX1B, SLX1A, RIPK2, KMT2D, FER, DPP9, CSNK1A1, BOLA2B, BOLA2-SMG1P6, BOLA2, ZNF106, TUBB2A, TJP3, SLC5A6, NUDT1, NELFB, NAV2, MRM2, HSPA1B, HNRNPU, HEXA, H3-3A, FLCN,
EEF1AKMT2, ECI1, CRTAP, CPT2, COPS6, CENPS-CORT, CENPS, BRPF1, ATRAID, ATAD2B, ZCWPW1, YWHAZ, TM2D3, RPL34, RPL23, POLE4, PIH1D2, NKAPD1, MRPL1, MEPCE, CASC3, ATXN7L2, ZBTB35, THUMPD3, TCF12,
SPDYE14, SPDYE10, PIGL, OAZ3, NCAPD2, MRPL9, MRPL51, MPND, MMAA, MKNK2, SLC71A1, MAP4, IQCH, DPP8, AAGAB, VPS36, SEC11A, RCE1, MRPS33, H2BC26, H2AC25, DPY19L3, CCDC90B, TIMM44, SNF8,
RPN2, RANBP2, POLG, NVL, NUBP1, MROH8, LARP1B, GTF2B, EPRS1, CLK3, AUNIP, UBR4, TTPAL, TIPRL, PWP1, GSTK1, EDC4, ZNF274, VPS26A, SNRNP35, SLC44A1, RPL10A, RFC2, DLX1, BRIX1,
UNC50, SP3, RIPK1, RACK1, RAB3GAP2, PMF1-BGLAP, PMF1, PAPOLA, NUDCD3, LEO1, LANCL2, INO80C, EFTUD2, DPH5, COA5, DNAAF19, ZGPAT, VPS26C, SURF4, SF3B4, RWDD1, POLR3D, POLR1H, LNPK, LDAH,
FRG1, CLCC1, CAPZA2, CALM1, ARFRP1, ZNF614, ZKSCAN2, UTP11, TARDBP, ST3GAL3, SFSWAP, RPLP2, RFESD, PCF11, P4HA1, NEK4, NCSTN, MTLN, GLG1, G3BP1, FBXO7, EIF3G, COPA, CDK11A, CAPRIN1,
C1orf74, U2SURP, TAB1, SPAG5, RBM15, GNB2, EIF1B, ATG10, ARIH1, ARID2, VAPA, UBE2V2, TMEM209, TIMM22, TARS3, SMCHD1, SART1, PUS10, PRMT3, PEX13, MLH1, INO80, H4C11, EPM2AIP1, CNOT8,
CEP192, ANAPC5, ZNF718, VPS4B, TCF4, SMARCD2, PSMD14, PIGBOS1, PIGB, NDUFS2, MRPL12, ERCC1, ERAL1, DOHH, DOCK8, DDX56, CRBN, BTBD10, ATR, ZNF485, ZC3H11A, WDR33, VCP, TAF2, STAT1,
SMARCE1, RUVBL1, PIK3R3, NPM1, NIBAN1, HUS1, H4C15, H4C14, EEFSEC, DNAJC30, CANX, BUD23, ZSCAN30, ZNF92, TVP23B, THNSL1, SUB1, SSB, SRSF10, SCAMP3, RPL30, POU2F1, NFE2L2, MRPL48, CHMP7,
AP1AR, AMD1, ZNF669, ZNF428, ZNF226, WASHC4, TRAF6, SLC25A6, RMDN2, RAG1, MYL5, MAK16, IMP3, FBXW2, BUD13, ATP5ME, XPC, VWDE, TSC2, TRIP11, TIGD1, THAP5, SYS1, SDCCAG8, RPF2
